Organism: Homo sapiens
Source: Rat Genome Database disease ontology annotations
Evidence codes: EXP inferred from experiment; IAGP association of genotype and phenotype

Genes annotated directly (29):
- TANGO2 (transport and golgi organization 2 homolog): IAGP from ClinVar PMID:16199547
- ASS1 (argininosuccinate synthase 1): IAGP from ClinVar PMID:12815590; IAGP from ClinVar PMID:16475226
- SCN2A (sodium voltage-gated channel alpha subunit 2): IAGP from ClinVar PMID:25741868
- PIGA (phosphatidylinositol glycan anchor biosynthesis class A): IAGP from ClinVar PMID:25741868
- SKI (SKI proto-oncogene): IAGP from ClinVar PMID:19114989
- ALMS1 (ALMS1 centrosome and basal body associated protein): IAGP from ClinVar PMID:25741868
- GYS2 (glycogen synthase 2): IAGP from ClinVar PMID:16199547
- BRAF (B-Raf proto-oncogene, serine/threonine kinase): IAGP from ClinVar PMID:17551924
- PURA (purine rich element binding protein A): IAGP from ClinVar PMID:25741868
- IL1B (interleukin 1 beta): EXP from CTD PMID:22143887
- NBN (nibrin): IAGP from ClinVar PMID:25741868
- TUBA1A (tubulin alpha 1a): IAGP from ClinVar
- CFTR (CF transmembrane conductance regulator): IAGP from ClinVar PMID:25741868
- ATG7 (autophagy related 7): EXP from CTD PMID:26568842
- ATG5 (autophagy related 5): EXP from CTD PMID:26568842
- GALT (galactose-1-phosphate uridylyltransferase): IAGP from ClinVar PMID:10070616
- ATP1A2 (ATPase Na+/K+ transporting subunit alpha 2): IAGP from ClinVar PMID:16538223
- KCNT1 (potassium sodium-activated channel subfamily T member 1): IAGP from ClinVar PMID:25326635
- ABAT (4-aminobutyrate aminotransferase): EXP from CTD PMID:10407778
- SLC4A1 (solute carrier family 4 member 1 (Diego blood group)): IAGP from ClinVar PMID:25741868
- CDC42 (cell division cycle 42): IAGP from ClinVar PMID:25741868
- FGD1 (FYVE, RhoGEF and PH domain containing 1): IAGP from ClinVar PMID:11093277
- STAG1 (STAG1 cohesin complex component): IAGP from ClinVar
- KAT6A (lysine acetyltransferase 6A): IAGP from ClinVar PMID:25741868
- HADHB (hydroxyacyl-CoA dehydrogenase trifunctional multienzyme complex subunit beta): IAGP from ClinVar PMID:25741868
- IVD (isovaleryl-CoA dehydrogenase): IAGP from ClinVar PMID:25741868
- SETD1B (SET domain containing 1B, histone lysine methyltransferase): IAGP from ClinVar PMID:25741868
- DBT (dihydrolipoamide branched chain transacylase E2): IAGP from ClinVar PMID:16579849
- NDUFV1 (NADH:ubiquinone oxidoreductase core subunit V1): IAGP from ClinVar PMID:23631824

Disease: Lethargy
A general state of sluggishness, listless, or uninterested, with being tired, and having difficulty concentrating and doing simple tasks. It may be related to DEPRESSION or DRUG ADDICTION.
Identifier: DOID:9008617
Parent terms: is a Neurobehavioral Manifestations
